Organism: Danio rerio
Source: ZFIN single-gene phenotypes, by affected structure or process
Aspect: zebrafish anatomy

Genes whose perturbation gives this phenotype (4):
- cdx1b (caudal type homeobox 1 b): (decreased size) WT + MO1-cdx1b ZDB-PUB-080226-5
- nr2f1a (nuclear receptor subfamily 2, group F, member 1a): (decreased amount) nr2f1a<sud21/sud21> ZDB-PUB-240124-11
- apc (APC regulator of WNT signaling pathway): (morphology) apc<zf134/zf134> ZDB-PUB-090429-13
- irx1b (iroquois homeobox 1b): (morphology) WT + MO1-irx1b ZDB-PUB-080131-1

Further genes annotated to more specific terms (1):
axin1

Phenotype: zona limitans intrathalamica
The border between the dorsal and ventral thalamus.
Identifier: ZFA:0001344
Synonyms: zli
Parent terms: is a anatomical entity; is a anatomical line; part of thalamus
Child terms with annotated genes: mid diencephalic organizer (1)
